# meiosis I cell cycle process

Organism: Homo sapiens
Source: Gene Ontology annotations
Aspect: biological process
Evidence codes: IEA electronic annotation

A process that contributes to the first meiotic division. The first meiotic division is the reductive division resulting in the separation of homologous chromosome pairs.

Genes annotated directly (1):
- PRDM9 (PR/SET domain 9): involved in, IEA

Further genes annotated to more specific terms (117):
SYCP1 SYCE3 MEIOB EME2 FANCD2 REC8 ANKRD31 MRE11 FOXJ3 BTBD18 SYCE2 BAG6 TRIP13 MSH6 ANKLE1 RAD54L MSH4 DNMT3L PTTG3P BRME1 SGO2 SIRT7 PTTG2 SHOC1 ING2
C1orf146 SPO11 ZSWIM7 ATM KASH5 IHO1 SPIDR TOP2A CNTD1 BRDT PTTG1 RNF212B MEI4 GSK3B RPL10L REC114 SYCP3 TERB1 C14orf39 HSF2BP TRIM75 PSMC3IP FMN2 NDC80 CCNA1
PMS2 EME1 RAD51D MYBL1 MUS81 BRIP1 RAD50 TOP2B RNF212 MEIKIN TEX15 HORMAD2 MOV10L1 SYCE1L SYCE1 P3H4 TEX19 TERB2 MAJIN DMC1 TDRD9 SLC25A31 SWI5 SLC2A8 FIGNL1
MEI1 FOXJ2 RAD51 STAG3 FANCM ZCWPW1 MLH3 SFR1 RAD51C RAD54B DDX4 SYCP2 MEIOC CENPX TEX11 CDC20 SUN1 TEX12 SKP1 ERCC4 SGO1 BRCA2 RMI1 RAD21 CENPS
TOP6BL UBR2 MND1 SPATA22 HFM1 HORMAD1 MLH1 ZWINT ZSCAN21 FBXO47 FIRRM KLHDC3 CCNB1IP1 SLX4 RAD51B M1AP MSH5

Identifier: GO:0061982
Synonyms: first meiotic cell division
Parent terms: is a meiotic cell cycle process
Child terms with annotated genes: meiotic DNA recombinase assembly (3); meiotic strand invasion (1); meiotic mismatch repair (3); meiotic DNA repair synthesis (2); resolution of meiotic recombination intermediates (18); meiotic gene conversion (3); meiosis I (113); G2/MI transition of meiotic cell cycle (1); meiotic DNA double-strand break formation (12); metaphase/anaphase transition of meiosis I (1)
